microRNA set: Neurog2
Species: Mus musculus
Database: miEAA, TransmiR Transcription factors precursor

microRNAs (193):
mmu-mir-363, mmu-mir-6913, mmu-mir-12197, mmu-mir-5112, mmu-mir-1928, mmu-mir-7004, mmu-mir-12194, mmu-mir-6923, mmu-mir-5133, mmu-mir-466f-4, mmu-mir-1897, mmu-mir-6546, mmu-mir-7119, mmu-mir-5123, mmu-mir-6384, mmu-mir-6362, mmu-mir-3060, mmu-mir-6933, mmu-mir-3065, mmu-mir-106a, mmu-mir-425, mmu-mir-6931, mmu-mir-2139, mmu-mir-7656, mmu-mir-7653,
mmu-mir-678, mmu-mir-19b-2, mmu-mir-7687, mmu-mir-6356, mmu-mir-8092, mmu-mir-760, mmu-mir-7654, mmu-mir-7083, mmu-mir-8104, mmu-mir-187, mmu-mir-3078, mmu-mir-6934, mmu-mir-128-2, mmu-mir-1306, mmu-mir-7046, mmu-mir-3099, mmu-mir-7076, mmu-mir-12188, mmu-mir-8107, mmu-mir-3084-1, mmu-mir-7080, mmu-mir-191, mmu-mir-6938, mmu-mir-204, mmu-mir-7009,
mmu-mir-877, mmu-mir-6236, mmu-mir-6937, mmu-mir-3618, mmu-mir-7019, mmu-mir-6916, mmu-mir-1249, mmu-mir-6998, mmu-mir-12191, mmu-mir-449c, mmu-mir-6347, mmu-mir-6977, mmu-mir-6917, mmu-mir-346, mmu-mir-124b, mmu-mir-7001, mmu-mir-7000, mmu-mir-7665, mmu-mir-33, mmu-mir-3100, mmu-mir-1258, mmu-mir-186, mmu-mir-3569, mmu-mir-7055, mmu-mir-1945,
mmu-mir-704, mmu-mir-5620, mmu-mir-6905, mmu-mir-7015, mmu-mir-491, mmu-mir-3113, mmu-mir-8119, mmu-mir-7229, mmu-mir-130a, mmu-mir-183, mmu-mir-697, mmu-mir-8093, mmu-mir-1941, mmu-mir-6896, mmu-mir-5104b, mmu-mir-1946b, mmu-mir-135b, mmu-mir-7666, mmu-mir-1932, mmu-mir-3104, mmu-mir-92a-2, mmu-mir-182, mmu-mir-3473g, mmu-mir-6403, mmu-mir-6994,
mmu-mir-185, mmu-mir-375, mmu-mir-5098, mmu-mir-3073a, mmu-mir-1953, mmu-mir-148b, mmu-mir-6951, mmu-mir-7026, mmu-mir-7118, mmu-mir-449b, mmu-mir-6941, mmu-mir-1951, mmu-mir-7068, mmu-mir-7084, mmu-let-7b, mmu-mir-6402, mmu-mir-3063, mmu-mir-7116, mmu-mir-6906, mmu-mir-20b, mmu-mir-5125, mmu-mir-96, mmu-mir-8120, mmu-mir-3074-2, mmu-mir-210,
mmu-mir-1983, mmu-mir-1930, mmu-mir-488, mmu-mir-6399, mmu-mir-12180, mmu-mir-148a, mmu-mir-1963, mmu-mir-6968, mmu-mir-181c, mmu-mir-688, mmu-mir-449a, mmu-mir-3960, mmu-mir-6405, mmu-mir-338, mmu-mir-7688, mmu-mir-6984, mmu-mir-6374, mmu-mir-7047, mmu-mir-6958, mmu-mir-5129, mmu-mir-7002, mmu-let-7c-2, mmu-mir-706, mmu-mir-12182, mmu-mir-7087,
mmu-mir-691, mmu-mir-103-1, mmu-mir-3062, mmu-mir-6961, mmu-mir-6976, mmu-mir-876, mmu-mir-717, mmu-mir-5615-1, mmu-mir-124-2, mmu-mir-181d, mmu-mir-101c, mmu-mir-219b, mmu-let-7f-2, mmu-mir-6358, mmu-mir-5624, mmu-mir-7005, mmu-mir-3084-2, mmu-mir-6352, mmu-mir-7225, mmu-mir-151, mmu-mir-1901, mmu-mir-1192, mmu-mir-6907, mmu-mir-18b, mmu-mir-7048,
mmu-mir-98, mmu-mir-7115, mmu-mir-124-1, mmu-mir-7035, mmu-mir-1947, mmu-mir-7040, mmu-mir-2861, mmu-mir-6715, mmu-mir-6996, mmu-mir-1958, mmu-mir-6383, mmu-mir-7677, mmu-mir-1955, mmu-mir-12181, mmu-mir-3067, mmu-mir-28c, mmu-mir-721, mmu-mir-7039
